e2DR
Caenorhabditis elegans, WormBase anatomy annotations

Pharyngeal epithelial cells

Identifier: WBbt:0004552
Parent terms: is a e2

Genes expressed here (2):
- ceh-2 (Homeobox protein ceh-2): WBPaper00005973
- dgn-1 (Dystroglycan 1): WBPaper00027321
